Tyrphostin 23 CTD 00002512
Homo sapiens, Enrichr library DSigDB

Set type: genes related to a drug: targets, kinase assay hits, perturbation signatures and literature links
Resource: http://tanlab.ucdenver.edu/DSigDB/DSigDBv1.0/

Genes (26):
- ALOX15B (arachidonate 15-lipoxygenase type B)
- GFER (growth factor, augmenter of liver regeneration)
- ALPL (alkaline phosphatase, biomineralization associated)
- MAPT (microtubule associated protein tau)
- HPGD (15-hydroxyprostaglandin dehydrogenase)
- POLK (DNA polymerase kappa)
- BAZ2B (bromodomain adjacent to zinc finger domain 2B)
- AR (androgen receptor)
- VDR (vitamin D receptor)
- CYP2C9 (cytochrome P450 family 2 subfamily C member 9)
- NFKB1 (nuclear factor kappa B subunit 1)
- GLS (glutaminase)
- HSD17B10 (hydroxysteroid 17-beta dehydrogenase 10)
- EHMT2 (euchromatic histone lysine methyltransferase 2)
- TDP1 (tyrosyl-DNA phosphodiesterase 1)
- HSP90AA1 (heat shock protein 90 alpha family class A member 1)
- L3MBTL1 (L3MBTL histone methyl-lysine binding protein 1)
- RGS4 (regulator of G protein signaling 4)
- JAK2 (Janus kinase 2)
- FEN1 (flap structure-specific endonuclease 1)
- ALDH1A1 (aldehyde dehydrogenase 1 family member A1)
- KDM4C (lysine demethylase 4C)
- CYP3A4 (cytochrome P450 family 3 subfamily A member 4)
- KDM4E (lysine demethylase 4E)
- POLH (DNA polymerase eta)
- CYP1A2 (cytochrome P450 family 1 subfamily A member 2)
